AMD1 (Saccharomyces cerevisiae): relations recorded in curated interaction databases

AMD1 interacts with ESS1 (IntAct/BioGRID) [PMID 16606443]; PEX13 (IntAct/BioGRID) [PMID 11743162, 19841731]; RAD53 (BioGRID) [PMID 16319894]; SSA1 (BioGRID) [PMID 26217697].